Organism: Mus musculus
Source: Alliance of Genome Resources curated wild-type expression
Aspect: anatomical structure

Genes expressed here (102):
- Esrra (estrogen related receptor, alpha): (TS23, RNA in situ)
- Arl5a (ADP-ribosylation factor-like 5A): (TS26, RNA in situ)
- Gas1 (growth arrest specific 1): (TS26, RNA in situ)
- Tjp1 (tight junction protein 1): (TS26, RNA in situ)
- Cpt1c (carnitine palmitoyltransferase 1c): (TS26, RNA in situ)
- Lef1 (lymphoid enhancer binding factor 1): (TS22, immunohistochemistry) PMID:29596840
- Dpf3 (double PHD fingers 3): (TS23, RNA in situ)
- Sema5a (sema domain, seven thrombospondin repeats (type 1 and type 1-like), transmembrane domain (TM) and short cytoplasmic domain, (semaphorin) 5A): (TS23, RNA in situ)
- Cdkn1c (cyclin dependent kinase inhibitor 1C): (TS22, immunohistochemistry) PMID:29596840; (TS23, immunohistochemistry) PMID:11218061; 1 more
- Ano1 (anoctamin 1, calcium activated chloride channel): (TS23, RNA in situ)
- Gpsm3 (G-protein signalling modulator 3 (AGS3-like, C. elegans)): (TS23, RNA in situ)
- Calm2 (calmodulin 2): (TS26, RNA in situ)
- Cited2 (Cbp/p300-interacting transactivator, with Glu/Asp-rich carboxy-terminal domain, 2): (TS26, RNA in situ) PMID:16498405
- Efnb1 (ephrin B1): (TS26, RNA in situ)
- Vangl2 (VANGL planar cell polarity 2): (TS24, immunohistochemistry) PMID:20534871
- Itga3 (integrin alpha 3): (TS26, RNA in situ)
- Slc32a1 (solute carrier family 32 (GABA vesicular transporter), member 1): (TS23, RNA in situ)
- Mafb (MAF bZIP transcription factor B): (TS27, RNA in situ); (TS24, immunohistochemistry) PMID:29596840; 1 more
- Nphs2 (nephrosis 2, podocin): (TS26, RNA in situ) PMID:16498405; (TS26, RNA in situ); 1 more
- Gsn (gelsolin): (TS26, RNA in situ)
- Gsx1 (GS homeobox 1): (TS27, RNA in situ)
- Lrrk2 (leucine-rich repeat kinase 2): (TS26, RNA in situ) PMID:20403420; (TS24, RNA in situ) PMID:20403420; 2 more
- Nebl (nebulette): (TS23, RNA in situ)
- Cyp1b1 (cytochrome P450, family 1, subfamily b, polypeptide 1): (TS23, RNA in situ)
- Adamts5 (ADAM metallopeptidase with thrombospondin type 1 motif 5): (TS23, RNA in situ)
- Krt7 (keratin 7): (TS26, RNA in situ)
- Pi15 (peptidase inhibitor 15): (TS26, RNA in situ) PMID:16498405
- Magi2 (membrane associated guanylate kinase, WW and PDZ domain containing 2): (TS23, RNA in situ)
- Tcf21 (transcription factor 21): (TS23, RNA in situ)
- Itgb5 (integrin beta 5): (TS26, RNA in situ) PMID:8821033; (TS28, RNA in situ) PMID:8821033; 1 more
- Kremen1 (kringle containing transmembrane protein 1): (TS26, RNA in situ)
- Sparc (secreted acidic cysteine rich glycoprotein): (TS23, RNA in situ)
- Stac2 (SH3 and cysteine rich domain 2): (TS26, RNA in situ)
- Ptpro (protein tyrosine phosphatase receptor type O): (TS23, RNA in situ)
- Baz2a (bromodomain adjacent to zinc finger domain, 2A): (TS23, RNA in situ)
- Nphs1 (nephrosis 1, nephrin): (TS26, immunohistochemistry) PMID:16498405; (TS26, RNA in situ)
- Mapt (microtubule-associated protein tau): (TS26, RNA in situ)
- Synpo (synaptopodin): (TS23, RNA in situ)
- P3h2 (prolyl 3-hydroxylase 2): (TS26, RNA in situ)
- Hmgn1 (high mobility group nucleosomal binding domain 1): (TS26, RNA in situ)
- Cxcl12 (C-X-C motif chemokine ligand 12): (TS26, RNA in situ)
- Sema3g (sema domain, immunoglobulin domain (Ig), short basic domain, secreted, (semaphorin) 3G): (TS26, RNA in situ) PMID:16498405
- Lamc1 (laminin, gamma 1): (TS26, RNA in situ)
- Cdc14a (CDC14 cell division cycle 14A): (TS26, RNA in situ)
- Retreg1 (reticulophagy regulator 1): (TS26, RNA in situ)
- Rhpn1 (rhophilin, Rho GTPase binding protein 1): (TS26, RNA in situ) PMID:16498405
- Podxl (podocalyxin-like): (TS26, RNA in situ) PMID:16498405; (TS26, RNA in situ)
- Gpd1 (glycerol-3-phosphate dehydrogenase 1 (soluble)): (TS23, RNA in situ)
- Fhod1 (formin homology 2 domain containing 1): (TS26, RNA in situ)
- Elavl1 (ELAV like RNA binding protein 1): (TS23, RNA in situ)
- Susd2 (sushi domain containing 2): (TS23, RNA in situ)
- Clic5 (chloride intracellular channel 5): (TS23, RNA in situ); (TS26, RNA in situ)
- Dcdc2a (doublecortin domain containing 2a): (TS26, RNA in situ)
- Foxc2 (forkhead box C2): (TS26, immunohistochemistry) PMID:16498405; (TS26, RNA in situ) PMID:16498405
- Emilin1 (elastin microfibril interfacer 1): (TS23, RNA in situ)
- Cdkn1b (cyclin dependent kinase inhibitor 1B): (TS23, immunohistochemistry) PMID:11218061
- Col18a1 (collagen, type XVIII, alpha 1): (TS23, RNA in situ)
- Tle4 (transducin-like enhancer of split 4): (TS26, RNA in situ)
- Plat (plasminogen activator, tissue): (TS26, RNA in situ)
- Tsc22d1 (TSC22 domain family, member 1): (TS26, RNA in situ)
- Cd55b (CD55 molecule, decay accelerating factor for complement B): (TS26, RNA in situ)
- Tmod3 (tropomodulin 3): (TS26, RNA in situ)
- Lrrn2 (leucine rich repeat protein 2, neuronal): (TS26, RNA in situ)
- Edaradd (EDAR associated via death domain): (TS23, RNA in situ)
- Fgfr1 (fibroblast growth factor receptor 1): (TS26, RNA in situ)
- Sncaip (synuclein, alpha interacting protein (synphilin)): (TS23, RNA in situ)
- Ltbp1 (latent transforming growth factor beta binding protein 1): (TS23, RNA in situ)
- Vegfa (vascular endothelial growth factor A): (TS26, RNA in situ)
- Chrnb2 (cholinergic receptor nicotinic beta 2 subunit): (TS26, RNA in situ)
- Abr (active BCR-related gene): (TS26, RNA in situ)
- Eci2 (enoyl-Coenzyme A delta isomerase 2): (TS26, RNA in situ)
- Pgrmc1 (progesterone receptor membrane component 1): (TS26, RNA in situ)
- Mpp3 (membrane protein, palmitoylated 3 (MAGUK p55 subfamily member 3)): (TS26, RNA in situ)
- Npnt (nephronectin): (TS23, RNA in situ)
- Cd2ap (CD2-associated protein): (TS26, RNA in situ)
- Stc2 (stanniocalcin 2): (TS23, RNA in situ)
- Slc31a2 (solute carrier family 31, member 2): (TS26, RNA in situ)
- Pgf (placental growth factor): (TS23, RNA in situ)
- Rora (RAR-related orphan receptor alpha): (TS26, RNA in situ)
- Plekha5 (pleckstrin homology domain containing A5): (TS26, RNA in situ)
- Npy (neuropeptide Y): (TS27, RNA in situ)
- Adcy1 (adenylate cyclase 1): (TS26, RNA in situ)
- Trib2 (tribbles pseudokinase 2): (TS26, RNA in situ)
- Rela (Rela proto-oncogene, NFKB subunit): (TS27, RNA in situ)
- Vcan (versican): (TS23, RNA in situ)
- Pcp4 (Purkinje cell protein 4): (TS26, RNA in situ)
- Trp53bp2 (transformation related protein 53 binding protein 2): (TS26, RNA in situ)
- Lama5 (laminin, alpha 5): (TS26, RNA in situ)
- Pax8 (paired box 8): (TS23, RNA in situ)
- Sgip1 (SH3-domain GRB2-like (endophilin) interacting protein 1): (TS23, RNA in situ)
- Gpr176 (G protein-coupled receptor 176): (TS23, RNA in situ)
- Cdh4 (cadherin 4): (TS27, RNA in situ); (TS23, RNA in situ)
- Nes (nestin): (TS26, RNA in situ)
- Kank1 (KN motif and ankyrin repeat domains 1): (TS26, RNA in situ)
- Arhgap24 (Rho GTPase activating protein 24): (TS26, RNA in situ)
- Optn (optineurin): (TS26, RNA in situ)
- Eya4 (EYA transcriptional coactivator and phosphatase 4): (TS23, RNA in situ)
- Mtcl1 (microtubule crosslinking factor 1): (TS26, RNA in situ)
- Wt1 (WT1 transcription factor): (TS23, immunohistochemistry); (TS23, immunohistochemistry) PMID:18618131; 4 more
- Csnk1a1 (casein kinase 1, alpha 1): (TS26, RNA in situ)
- App (amyloid beta precursor protein): (TS26, RNA in situ)
- Inpp4a (inositol polyphosphate-4-phosphatase, type I): (TS26, RNA in situ)

Structure: visceral epithelium of capillary loop renal corpuscle
Identifier: EMAPA:27772
Parent terms: is a metanephros visceral epithelium; part of capillary loop renal corpuscle
